Organism: Homo sapiens
Source: Enrichr library PFOCR Pathways 2023
Set type: genes read from a pathway figure of a published paper
Resource: https://pfocr.wikipathways.org/

Genes (12):
- MSH2 (mutS homolog 2)
- MLH3 (mutL homolog 3)
- PMS2 (PMS1 homolog 2, mismatch repair system component)
- FAP (fibroblast activation protein alpha)
- PMS1 (PMS1 homolog 1, mismatch repair system component)
- MSH6 (mutS homolog 6)
- BRAF (B-Raf proto-oncogene, serine/threonine kinase)
- SMAD4 (SMAD family member 4)
- MLH1 (mutL homolog 1)
- MGMT (O-6-methylguanine-DNA methyltransferase)
- APC (APC regulator of Wnt signaling pathway)
- KRAS (KRas proto-oncogene, GTPase)

Set: PMC5530473 F1
Study: PMC5530473
